hsa-miR-518e
Homo sapiens, Enrichr library TargetScan microRNA 2017

Set type: predicted targets of a microRNA
Resource: http://www.targetscan.org/

Genes (409):
AARSD1, ABCB9, ABCF2, ACTL7A, ACTN4, ACTR1A, ADCY6, ADM2, ADO, AGFG1, AKAP11, AKR7A2, AKR7L, ALPI, ALX4, ANKFY1, ANKRD34B, ARHGAP22, ARHGAP23, ARPC3, ATXN7L3, AUTS2, BCAT1, BCL9L, BEAN1,
BNC2, BORCS5, BTNL9, C1QTNF2, C1QTNF8, C20orf203, C22orf46P, C2CD2, C6orf132, C6orf141, CABP5, CACNA1E, CACNG8, CADM2, CADPS2, CAMKK2, CBX7, CCDC25, CCDC93, CCDC97, CCL21, CCN4, CCNL2, CCSER2, CD5,
CDCA7, CDHR5, CDS1, CEMIP2, CEP20, CES3, CFAP410, CHURC1-FNTB, CISD3, CLCN4, CLEC4M, CLN8, CLNK, CLPTM1L, CMTM4, COL9A1, CORO6, COX19, COXFA4, CPEB1, CPLANE2, CRTAC1, CSH2, CSNK1G3, CSNK2A1,
CTC1, CTIF, CTU1, CTXN1, CXADR, DCAF5, DCP2, DCUN1D1, DGCR6, DGCR6L, DHFR, DHRS12, DHX33, DLX3, DNAI4, DNAJC5, DNMT3A, DSTYK, EAF1, EARS2, EDAR, EDARADD, EDEM1, EFHD2, EFNB2,
EGR3, EIF2S1, EIF5A2, ELAVL1, EN2, EPG5, EVC, FAM217B, FAM53B, FBRSL1, FBXL7, FBXW8, FCRL2, FCRL4, FGFR4, FNTB, FOSB, FOXI1, FOXN1, FOXRED2, FUS, FXYD2, FXYD6-FXYD2, FZD1, FZR1,
GAS6, GIN1, GJC1, GK, GLG1, GLTPD2, GORASP2, GPR161, GREB1, GRIP2, GSPT1, GTPBP3, H2AZ2, H6PD, HADH, HAPLN4, HOXC5, HSD17B1, IBA57, IFT54, IKBKB, IL31RA, ITIH5, JADE2, KCNAB2,
KCTD5, KIF1C, KPNA4, KREMEN1, LAMP1, LCOR, LEP, LINC01565, LINC02693, LINC02897, LINC02915, LONRF2, LRATD1, LRPAP1, LRRC14, LRRFIP1, LRRN4CL, LTAP1, MAF, MAFG, MAP2K4, MAP3K9, MAP4, MARVELD2, MAST3,
MBOAT2, MED6, MEGF9, MICOS10, MID1, MID2, MLC1, MOBP, MPHOSPH8, MPP7, MR1, MTHFSD, MUC13, MVD, MYCL, MYO10, MYOD1, MYSM1, NAA38, NACC2, NAIF1, NANOS1, NAV1, NCAPD3, NCAPH,
NCKAP5, NEXMIF, NFIB, NFIX, NHLRC1, NME3, NOTCH4, NPAS2, NPY4R, NR2C2, NR3C2, NRXN1, NSD2, NSD3, NSF, NSG2, NTRK2, NUTM2D, NXPH4, OASL, ONECUT2, OPA3, OPN1MW, ORAI2, OTP,
P2RX7, PAPLN, PARP1, PARP11, PAX7, PBOV1, PCDHGA1, PCDHGA10, PCDHGA11, PCDHGA12, PCDHGA2, PCDHGA3, PCDHGA4, PCDHGA5, PCDHGA6, PCDHGA7, PCDHGA8, PCDHGA9, PCDHGB1, PCDHGB2, PCDHGB3, PCDHGB4, PCDHGB5, PCDHGB6, PCDHGB7,
PCDHGC3, PCDHGC4, PCDHGC5, PCGF3, PCLO, PDLIM4, PDPK1, PDSS2, PGM2L1, PGR, PHKA1, PIK3R1, PLBD2, PLEKHG1, PLEKHG5, PNMA1, POLDIP2, POLE3, POLR2C, POU6F1, PPP2CB, PPP3CA, PRDM12, PRICKLE2, PROSER2,
PRR11, PRR18, PRRC2B, PRSS22, PRTG, PSMC2, PTPN21, PTPRU, PTTG1IP, QKI, RAB11FIP1, RAB14, RAE1, RAP1B, RAPGEF3, RBM14, RBM33, RBM34, RER1, RIMBP2, RIMS4, RLIM, RO60, RPS6KA3, RPS9,
RSPO4, RUBCN, RUSF1, SAMTOR, SAPCD2, SCARF2, SCRN1, SCRT2, SEC14L2, SERINC5, SLC13A3, SLC13A5, SLC25A15, SLC32A1, SLC35F1, SLC37A2, SLC4A9, SLC9D1, SLCO4C1, SLIT1, SNN, SNX9, SOCS5, SON, SOX18,
SPART, SPATA2, SPRY4, SREK1IP1, SS18L1, SSR1, SSTR1, SSTR5, ST8SIA3, STARD7, STK35, STUM, STX7, SUSD6, SYT6, TANC1, TASP1, TBC1D10B, TCEAL6, TCEANC2, TCF4, TECPR2, TFDP2, TFF3, TGOLN2,
THAP6, THSD7A, TICRR, TIRAP, TMEM101, TMEM234, TNS1, TOLLIP, TOR4A, TPRG1L, TRAK1, TRAPPC10, TRIL, TRIM14, TSC22D1, TTC28, TTC33, UBN1, UPK3B, USP49, VAPB, VASH1, VGLL4, VMA22, VPS41,
VRTN, WDCP, WDR1, WEE2, WWC2, WWP2, YAP1, YIPF4, ZBED3, ZBTB42, ZBTB7A, ZC3H12B, ZC3H12D, ZC3H6, ZFTA, ZFYVE16, ZKSCAN3, ZMAT3, ZNF185, ZNF251, ZNF275, ZNF282, ZNF3, ZNF385A, ZNF445,
ZNF471, ZNF521, ZNF554, ZNF608, ZNF654, ZNF704, ZNF761, ZNF765, ZNF862
